Organism: Mus musculus
Source: miEAA, GO Annotations indirect mature

microRNAs (2):
- mmu-miR-190a-5p
- mmu-miR-26a-5p

microRNA set: Golgi calcium ion homeostasis (GO:0032468)
